Transcription factor: ZBTB43 (zinc finger and BTB domain containing 43)
Species: Homo sapiens
Database: ChEA3 tissue library, prostate
Content: genes co-expressed with the factor in samples of this tissue

Co-expressed genes (300):
ZBTB34, SLITRK3, DENND1B, MMP16, PLCB4, MANEA, NRG3, MTRNR2L3, RP11-382A20.3, BARD1, FOXF2, LUZP2, OCLN, TULP4, CPEB4, AIDA, MARVELD2, TMEM144, RP11-288G3.4, NTS, SOWAHB, CPNE3, LMX1B, CLCN3, UFL1,
CDC42SE2, CAMK2N1, DDX6, ATP1B1, ZFP28, SLC44A1, SVIP, MYO6, CSMD1, GPR63, SEPTIN11, LRBA, TRPS1, NIPSNAP3A, ZNF91, NCAM2, GASK1B, GRB10, ZNF134, FDX1, FOXO3, ZIK1, DSEL, LTN1, RLIM,
MAP1B, ZBTB21, NETO1, ZNF772, RP11-1275J23.3, SLCO3A1, BROX, TARS3, VTA1, PRKD1, MYRIP, EXPH5, NFAT5, C16orf96, JAK2, SLC30A4, METTL25, RP11-589F5.4, CCNI, BDP1, AFF4, KDM6A, KRABD2, ZNF680, CDK8,
USP9Y, XIAP, ATP7A, ZNF776, REST, WNK3, KIF5B, HSPA8P8, NSD1, STRBP, NEK1, SHOC2, SESN1, FAM111A, ST7, PCDH11Y, ZNF260, FBXL17, MIMS2, UBE3A, BMPR2, PRMT9, TMEM170A, CDC42BPA, MYH10,
PCDHGB1, METTL14, MAST4, PMS2, TGM3, CCDC186, APH1B, PLGRKT, RABGAP1, GUSBP1, MACIR, RP11-288E14.2, HSP90AB2P, ARID2, TP53INP1, ZNF606, TCEA1P2, HOGA1, MKRN9P, RIMS1, GUSBP9, PDE10A, MTRNR2L6, MRPS36P1, ZIC2,
MAP3K13, ZNF426, ZNF736, ZNF654, PBRM1, RP11-467L13.5, MOB1B, CDC37L1, TBC1D9, ZNF253, EPM2AIP1, SNTB2, MME, CHIC1, ZNF597, TTC3P1, CLN8, DCUN1D1, NUFIP2, AIG1, ZNF28, TMEM41B, HACD3, SLX4IP, STX17,
ARFGEF1, TLE3, EFHC2, TANC1, BNIP3L, TMEM140, USP46, LACTB, ZNF721, MDM2, PEG3, ADGRG6, ARRDC3, DUSP8, PHLPP2, RAB19, SLC9A7, CDC40, PPP3CA, RP11-195E2.1, NRIP1, AP1G1, ZBBX, ANKEF1, THRB,
ZNF433, MPZL3, HNRNPA3P6, PKNOX2, XPA, GOLPH3L, SLC35A5, ARHGAP20, RAB21, PTPN13, FNIP1, STEAP2, EPHA6, EFCAB11, GRIK1, KIAA0232, SPECC1, FAM27D1, FHIP1A, DGKH, CTC-359D24.3, ACKR3, KRABD5, PABPC5, DUSP16,
RMND5A, SLC12A6, SMC5, DDC, SPTY2D1, FOLH1, ZNF648, RP11-1267H10.3, F8, SCAF8, TRIM68, SCAI, DISP2, ST13, ZNF132, GRAMD1C, UBR1, DSC2, ZNF256, RELCH, DDO, CELF1, TMEM33, ZNF462, FAM218A,
ARHGEF9, GTPBP10, USP37, RINL, RP11-255H23.2, MINDY2, MEX3C, PCBD2, ZNF460, ZNF81, ZNF644, GTF2H2, ZNF570, ZNF451, PIK3C2A, PHF20, GSE1, ZNF470, FEM1C, ZNF217, ZFY, MTRNR2L10, PDCD4, WDFY3, NDUFC2-KCTD14,
SMN2, NKIRAS1, GTF2H2C, ZNF658B, AC003006.7, ZNF790, UEVLD, ZNF507, SDAD1P1, TET2, ZNF583, USP47, ZNF429, PTGR2, MTRNR2L1, TJP1, IRX2-DT, ZXDA, RAB18, RAB30, TRIP11, RFX7, AC016739.2, VHL, HDHD2,
USP54, ZNF766, SERINC3, BCLAF1, JMY, HEPN1, PHKB, HOMEZ, LIN7C, PTCD2, ZNF268, PLEKHB1, TIGD7, MORC3, SYNRG, NAT2, UPRT, SBNO1, ZNF717, SESN3, KDM5B, ZNF658, SAR1B, RPGRIP1L, PEX13
